Organism: Homo sapiens
Source: miEAA, miRPathDB GO Biological process mature

microRNAs (7):
- hsa-let-7b-5p
- hsa-miR-1296-5p
- hsa-miR-26a-5p
- hsa-miR-424-5p
- hsa-miR-497-5p
- hsa-miR-6838-5p
- hsa-miR-92a-2-5p

microRNA set: RNA polyadenylation
